FOXM1 transcription factor network
Homo sapiens, Harmonizome dataset PID Pathways

Link: http://public.ndexbio.org/#/network/c51cda49-6192-11e5-8ac5-06603eb7f303
Set type: pathway
Association: protein-pathway associations from curated pathways
Measurement: association by literature curation

Genes (39):
ONECUT1, SKP2, CCNA2, ETV5, CDC25B, FOS, ESR1, NFATC3, CKS1B, CDK1, CCND1, SP1, EP300, H2BC1, LAMA4, CDK2, CCNB1, GAS1, CREBBP, CCNE1, CENPA, CHEK2, PLK1, RB1, CENPF,
BRCA2, BIRC5, GSK3A, CDK4, CENPB, MMP2, NEK2, XRCC1, CCNB2, TGFA, MYC, MAP2K1, FOXM1, AURKB
